Phenotype: intersegmental nerve root glial cell
Species: Drosophila melanogaster
Database: FlyBase phenotype annotations (phenotypic class, or the anatomical structure affected)
Description: Nerve root glial cell associated with the intersegmental nerve root. This is a neuropil associated glial cell (Ito et al., 1995).
Identifier: FBbt:00001304
Synonyms: ISNG
Parent terms: is a larval VNC neuropil glial cell; is a embryonic/larval lateral glial cell; is a nerve root glial cell; part of larval intersegmental nerve root
Child terms with annotated genes: lateral intersegmental nerve root glial cell (1)

Genes whose perturbation gives this phenotype (1):
- pros (prospero): pros<17> PMID:28305935

Further genes annotated to more specific terms (1):
tin
